RUNX3 (RUNX family transcription factor 3)
Homo sapiens, ChEA3 tissue library, upper GI

Content: genes co-expressed with the factor in samples of this tissue

Co-expressed genes (300):
RGS16, JAML, NCF1C, CCL3L3, RPL27AP8, LY86, HLA-DPB1, CSF2RA, CCL3, PTPRC, LILRB3, RP11-2G17.1, RP11-122G18.9, SETP11, PMAIP1, SUB1P1, CHST5, NPM1P51, GPR85, CLEC10A, OR7E106P, RP11-43P5.1, RP11-129H15.4, HSPD1P10, PDGFA,
FBXL18, RP5-836E8.1, CD14, NPM1P40, CCL3L1, MTHFD2P1, RP11-113I24.1, CEACAM4, TRH, SIGLEC12, SENP2, HLA-DRB4, HLA-DQB1, HEPACAM, SLC2A3, CD300A, HLA-DRB3, MAFB, DPPA4, RP11-43D4.2, KCNJ3, KCNH5, NLRC4, LMOD3, RNASEH2B,
FYB1, PARVG, RP11-325O24.5, GDPGP1, MX2, PRRG3, HLA-DPA1, CTD-2062F14.2, RPL23AP62, PARD6B, FAM107A, HNRNPA1P54, POTEM, RP11-395C3.1, MSR1, CCL4, DCUN1D3, TIMM50, AIF1, CNNM2, UBTFL9, ORC6, CAMK2B, DCD, LRRC69,
RAD51C, LCMT2, MTND1P23, REXO1L6P, RP11-215A21.2, BMS1P16, SPNS3, SSH1, SDC3, CARD16, GYG2P1, RPGRIP1, RP3-522P13.2, CACNA1A, HSPA4, MYO1F, TYROBP, TTC7B, HLA-DMB, GABBR2, FGF23, COL8A1, CARD8, CD200R1, RP11-536C10.1,
RILPL1, SAG, AC131056.6, CCR2, MOSPD2, CYTIP, L2HGDH, ITGAX, ITM2A, CCL5, EEF1DP7, CD47, RP11-613M10.9, CD300LF, PCDHB1, TTC39B, MINAR2, BIN2, BTBD9, ZNF70, PPM1K, Z97634.3, IL18RAP, GOLGA8EP, SAMSN1,
BCDIN3D, KLRD1, ZNF280B, SPANXN1, PTGIR, GBP1P1, FGR, HCST, GLRX, SCIN, AC006509.7, IGHVIII-20-2, AC109486.1, PPM1N, SRGN, RP11-333A23.2, CHST12, ZNHIT1, ASB4, CASP1, C19orf84, DNAJA4, CH17-8C20.5, IFI44L, ZNF414,
GPX7, FTL, RP11-68D16.1, SRGAP2B, KRT18P9, CLN3, BANF2, RP3-521E19.3, APOBEC3D, RP11-249L21.2, ADAMTS4, ZNF397, RPS6KA5, CST3, SLC60A2P1, EMX2, IL5RA, CYB561A3, GUCA1C, PGBD4, PYDC1, TTYH2, CNKSR2, RGS12, HLA-DRB1,
NABP1, AC109815.2, PNMA5, FCER1G, RP3-428A13.1, RP4-569D19.5, TCAF2, NACAP8, MAFF, PA2G4P1, CD53, AC008914.1, PSMB9, CTD-2207O23.10, BATF3, NCALD, PRDX2P2, RP11-290O12.1, RP11-490G8.1, EVI2A, RXFP2, CD4, YIPF4, CT476828.20, RP1-76C18.1,
RPS29P13, TRIM64C, GNRHR2, SCYL3, SH3BGRL3, RPL21P131, ZNF7, C3AR1, EFR3B, C2CD3, TRIM72, KLLN, SGK3, GMFG, CYSLTR1, PSG2, ZSWIM1, RP11-229P13.2, TMEM212, SULT1A1, MNDA, ZC3H11D, RP11-232L2.1, HLA-DRA, RP11-542E6.3,
C1QA, GOLGA6D, ZNF302, RIC8B, DOK2, ARHGEF6, IFITM2, RP11-1113C11.2, MLLT3, MIX23, WDPCP, DMP1, CPEB1, TTPAL, GPM6A, IGHVII-30-43, REX1BD, MMAB, LST1, MYOG, KLHL34, RGS18, RPL7AP7, PKIB, CCDC122,
AC026248.1, FAM78A, CFL1P6, REL, HLA-DQA1, AC002984.2, SYT14, OR4N2, NPHS2, SPMIP10, BSND, DUXAP3, GJD2, RP11-38O23.4, ICE2P1, HERPUD1, TPH1, HNRNPA1P42, GTF2IP13, RPS6P7, SLC2A14, SLC35E3, RP11-134L4.2, AK6P2, S100A12,
CFAP69, BCL9P1, OPHN1, NEUROD2, FMR1, CCDC169, FSIP2, MROH5, RP11-505O17.1, PCDHA4, MSX1, TLR8, XAF1, AHDC1, SERPINB9, RAD51AP2, AC008810.1, AL135745.1, MAB21L3, FBXO15, EEF1DP6, ARHGAP9, PARP15, MMP26, ICOSLG
